Organism: Homo sapiens
Source: Harmonizome dataset HMDB Metabolites of Enzymes
Set type: metabolite
Association: protein-metabolite associations by manual literature curation
Measurement: association by literature curation

Genes (34):
- APOA1 (apolipoprotein A1)
- APOA4 (apolipoprotein A4)
- APOA5 (apolipoprotein A5)
- APOB (apolipoprotein B)
- APOC3 (apolipoprotein C3)
- APOE (apolipoprotein E)
- CD36 (CD36 molecule (CD36 blood group))
- CEL (carboxyl ester lipase)
- CES1 (carboxylesterase 1)
- CETP (cholesteryl ester transfer protein)
- CPT1A (carnitine palmitoyltransferase 1A)
- CPT1B (carnitine palmitoyltransferase 1B)
- CPT2 (carnitine palmitoyltransferase 2)
- DGAT1 (diacylglycerol O-acyltransferase 1)
- DGAT2 (diacylglycerol O-acyltransferase 2)
- LIPA (lipase A, lysosomal acid type)
- LIPC (lipase C, hepatic type)
- LIPE (lipase E, hormone sensitive type)
- LIPF (lipase F, gastric type)
- LIPG (lipase G, endothelial type)
- LPL (lipoprotein lipase)
- MGLL (monoglyceride lipase)
- MOGAT1 (monoacylglycerol O-acyltransferase 1)
- MOGAT2 (monoacylglycerol O-acyltransferase 2)
- MOGAT3 (monoacylglycerol O-acyltransferase 3)
- MTTP (microsomal triglyceride transfer protein)
- P4HB (prolyl 4-hydroxylase subunit beta)
- PLB1 (phospholipase B1)
- PNLIP (pancreatic lipase)
- PNLIPRP1 (pancreatic lipase related protein 1)
- PNLIPRP2 (pancreatic lipase related protein 2 (gene/pseudogene))
- PNPLA3 (patatin like domain 3, 1-acylglycerol-3-phosphate O-acyltransferase)
- PNPLA4 (patatin like domain 4, phospholipase and triacylglycerol lipase)
- SLC27A1 (solute carrier family 27 member 1)

Set: TG(20:3n6/15:0/22:5(7Z,10Z,13Z,16Z,19Z))
Link: http://www.hmdb.ca/metabolites/HMDB53674
